microRNA set: SEC22C
Species: Homo sapiens
Database: miEAA, miRTarBase mature

microRNAs (50):
- hsa-miR-124-3p
- hsa-miR-143-5p
- hsa-miR-185-3p
- hsa-miR-2116-5p
- hsa-miR-3184-5p
- hsa-miR-3185
- hsa-miR-342-5p
- hsa-miR-3650
- hsa-miR-371b-5p
- hsa-miR-373-5p
- hsa-miR-423-5p
- hsa-miR-4505
- hsa-miR-4651
- hsa-miR-4664-5p
- hsa-miR-4685-5p
- hsa-miR-4698
- hsa-miR-4699-3p
- hsa-miR-4731-5p
- hsa-miR-4747-5p
- hsa-miR-5196-5p
- hsa-miR-5197-3p
- hsa-miR-5591-3p
- hsa-miR-5787
- hsa-miR-608
- hsa-miR-6085
- hsa-miR-616-5p
- hsa-miR-6499-3p
- hsa-miR-6510-3p
- hsa-miR-6511b-5p
- hsa-miR-660-5p
- hsa-miR-6737-5p
- hsa-miR-6747-5p
- hsa-miR-6756-5p
- hsa-miR-6762-3p
- hsa-miR-6766-5p
- hsa-miR-6776-5p
- hsa-miR-6811-5p
- hsa-miR-6812-5p
- hsa-miR-6813-5p
- hsa-miR-6819-5p
- hsa-miR-6829-5p
- hsa-miR-6837-5p
- hsa-miR-6847-3p
- hsa-miR-6854-5p
- hsa-miR-7113-5p
- hsa-miR-7155-5p
- hsa-miR-7705
- hsa-miR-8063
- hsa-miR-8070
- hsa-miR-888-5p
